Organism: Homo sapiens
Source: miEAA, miRTarBase mature

microRNAs (7):
hsa-miR-3137, hsa-miR-192-3p, hsa-miR-4776-3p, hsa-miR-142-3p, hsa-miR-6073, hsa-miR-4255, hsa-miR-20b-3p

microRNA set: PSTK
